GO term: response to lipid hydroperoxide
Species: Arabidopsis thaliana
Database: Gene Ontology annotations
Description: Any process that results in a change in state or activity of a cell or an organism (in terms of movement, secretion, enzyme production, gene expression, etc.) as a result of a lipid hydroperoxide stimulus. Lipid hydroperoxide is the highly reactive primary oxygenated products of polyunsaturated fatty acids.
Identifier: GO:0006982
Synonyms: response to LHPO
Parent terms: is a response to hydroperoxide; is a response to lipid
Aspect: biological process
Evidence codes: IMP mutant phenotype

Genes annotated directly (1):
- RSR4 (Aldolase-type TIM barrel family protein): acts upstream of or within, IMP PMID:16236150
